Organism: Homo sapiens
Source: Gene Ontology annotations
Aspect: molecular function
Evidence codes: IBA biological aspect of ancestor; IDA direct assay; IEA electronic annotation; IMP mutant phenotype; NAS non-traceable author statement

Genes annotated directly (6):
- BMP2K (BMP2 inducible kinase): enables, IBA; IEA
- PPP1R12A: enables, IMP PMID:18477460; IDA PMID:20354225; IEA
- PPP1R12B: enables, IEA
- PPP1R12C: enables, IEA
- SBF2 (SET binding factor 2): enables, IEA
- ZEB2 (zinc finger E-box binding homeobox 2): enables, NAS PMID:11477103

Further genes annotated to more specific terms (112):
PRR3 PPP1R8 CRY2 CALM1 GTF2F1 URI1 AMBRA1 IGBP1 PPP1R17 ENSA PPP1R11 PPP1R7 PPP3R2 PPP1R15B IGBP1C MTMR12 PPP1R1C TIPRL TESC EIF2AK2 PPP2R2D RCAN3 PTPA PPP2R2A ANKLE2
GNA12 MGAT5 PPP2R1A PPP1R1B PPP1R26 PPP1R3B PPP4R2 PPP4R3C PPP4R3B RCAN1 HSP90B1 PPP1R2 PABIR3 LMTK2 CIP2A YWHAE PPP1R2P1 SHOC2 PPP2R2B YWHAB PPP1R2C SLC39A10 PABIR2 PPP2R5E B3GAT3
SET CALM3 PPP2R1B WBP11 PPP2R3A PPP1R1A PHACTR4 PPP2R2C BMP2 PPP1R14A MYOZ1 PPP3R1 PPP1R2B CTNND1 CDCA2 MTMR9 PTN TRIR SAG PPP4R3A PPP2R5A PPP6R3 PPP4R1 STYX PPP2R3B
VRK3 BOD1 SIRPA PPP1R14B CNEP1R1 PPP1R14D PPP1R10 CALM2 PPP1R9B CABIN1 PPP2R5B LGALS3 TPRN PPP2R5C IGFBP3 PPP2R5D ITGA1 STYXL1 PPP1R14C CD33 ARPP19 PPP6R1 PPME1 RCAN2 VCAN
PLEK PPP6R2 PPP4R4 PABIR1 ANKRD28 PPP1R16B FRS2 PPP1R16A ANP32E DMPK PPP1R15A HSP90AB1

GO term: phosphatase regulator activity
Binds to and modulates the activity of a phosphatase, an enzyme which catalyzes of the removal of a phosphate group from a substrate molecule.
Identifier: GO:0019208
Parent terms: is a enzyme regulator activity
Child terms with annotated genes: phosphatase activator activity (31); phosphatase inhibitor activity (50); protein phosphatase regulator activity (102)
